ASAH1
Homo sapiens, miEAA, miRTarBase mature

microRNAs (2):
hsa-miR-335-5p hsa-miR-92a-3p
